Organism: Danio rerio
Source: Gene Ontology annotations
Aspect: biological process
Evidence codes: IBA biological aspect of ancestor; ISS sequence or structural similarity

Genes annotated directly (2):
- gdf2 (growth differentiation factor 2): involved in, IBA
- vegfaa (vascular endothelial growth factor Aa): involved in, ISS

Further genes annotated to more specific terms (3):
- aplnra (apelin receptor a)
- aplnrb (apelin receptor b)
- apela (apelin receptor early endogenous ligand)

GO term: positive regulation of endothelial cell proliferation
Any process that activates or increases the rate or extent of endothelial cell proliferation.
Identifier: GO:0001938
Synonyms: up regulation of endothelial cell proliferation; up-regulation of endothelial cell proliferation; upregulation of endothelial cell proliferation
Parent terms: is a regulation of endothelial cell proliferation; is a positive regulation of epithelial cell proliferation
Regulates: positively regulates endothelial cell proliferation
Child terms with annotated genes: positive regulation of blood vessel endothelial cell proliferation involved in sprouting angiogenesis (3)
